Peripheral vascular disease
Homo sapiens, miEAA, MNDR precursor

microRNAs (12):
hsa-mir-126, hsa-mir-15b, hsa-mir-16-1, hsa-mir-181a-2, hsa-mir-195, hsa-mir-20b, hsa-mir-25, hsa-mir-26b, hsa-mir-27b, hsa-mir-28, hsa-mir-335, hsa-mir-363
